Organism: Saccharomyces cerevisiae S288C
Source: Saccharomyces Genome Database phenotype annotations

Genes whose perturbation gives this phenotype (3):
- ERG26 (sterol-4-alpha-carboxylate 3-dehydrogenase (decarboxylating)): unspecified, classical genetics, increase in the IC50 in a strain lacking two MDR pumps (PDR5 and SNQ2); similar results with R39K, P PMID:26456460
- HMG1 (hydroxymethylglutaryl-CoA reductase (NADPH) HMG1): null, heterozygous diploid, competitive growth, weak but significant resistance in haploinsufficiency profiling (HIP) PMID:26456460; null, homozygous diploid, competitive growth, increased resistance in homozygous profiling (HOP) PMID:26456460
- HMG2 (hydroxymethylglutaryl-CoA reductase (NADPH) HMG2): null, heterozygous diploid, competitive growth, weak but significant resistance in haploinsufficiency profiling (HIP) PMID:26456460

Phenotype: resistance to chemicals: increased (FR171456)
Parent terms: is a resistance to chemicals: increased
